Organism: Homo sapiens
Source: UniBind robust binding sites (part 2 of 7)
Method: ChIP-seq peaks with a well-placed motif match, within 1000 bases of a transcription start site; from most of the collection's experiments

Genes with a site, most supported first, continued:
KCTD18, CFLAR, FZD7, AC069148.1, AC064836.3, CYP20A1, ENSG00000289294, CCNYL1, FZD5, UNC80, ATIC, ARPC2, MIR375, DNPEP, DNPEP-AS1, CHPF, TMEM198, ACSL3, CAB39, NUCLEOLIN, PTMA, ENSG00000283635, FARP2, STK25, ENSG00000289555,
ING5, ENSG00000235151, PDYN-AS1, NOP56, MIR1292, MRPS26, RNF24, TMX4, ENSG00000229766, BTBD3, KIF16B, DTD1, NXT1, DHX35, ENSG00000261431, AL023803.3, CHD6, TTPAL, STK4, STK4-DT, PCIF1, AL162458.1, RNF114, SNAI1, PTPN1,
ADNP, ADNP-AS1, MIMS2, GNAS, ARFRP1, ZGPAT, LKAAEAR1, CXADR, DONSON, ENSG00000159216, CBR3-AS1, DOP1B, VPS26C, AP001412.1, ENSG00000205622, HMGN1, MX1, NDUFV3, SUMO3, TRMT2A, RANBP1, KLHL22, KIAA1671, TBC1D10A, SMTN,
Z82244.1, TRIOBP, MIEF1, ATF4, EP300, MIR1281, ARFGAP3, MIR3667HG, BX539320.1, MIR6821, OGG1, HDAC11, HDAC11-AS1, CCDC174, CAPN7, COL6A4P1, ANKRD28, OXSM, AZI2, ZCWPW2, ENSG00000283563, DYNC1LI1, CLASP2, MYD88, EIF1B,
ENTPD3-AS1, LARS2, FYCO1, ENSG00000288717, NME6, ENSG00000289043, DALRD3, NDUFAF3, TRAIP, LINC03143, RASSF1, RASSF1-AS1, ABHD14B, ABHD14A-ACY1, ABHD14A, ENSG00000272762, WDR82, NISCH, PRKCD, CHDH, IL17RB, ACTR8, SELENOK, ENSG00000289063, ATXN7,
EOGT, ENSG00000244513, PROS1, NSUN3, DHFR2, USF3, POGLUT1, KPNA1, LOC107984000, SNX4, RPN1, RAB43, NUDT16L2P, NUDT16-DT, PPP2R3A, STAG1, STAG1-DT, PXYLP1, RASA2, PFN2, TSC22D2, TIPARP, RNA5SP146, GOLIM4, PHC3,
ALG3, EEF1AKMT4, EEF1AKMT4-ECE2, FAM131A, MAGEF1, LOC107986163, LINC02026, PCYT1A, RUBCN, FYTTD1, IDUA, UVSSA, FAM193A, TBC1D14, ABLIM2, ENSG00000290015, ACOX3, WDR1, ARAP2-AS1, ARAP2, RUFY3, USO1, SCARB2, FAM47E, SEPTIN11,
ENSG00000289586, ENSG00000284516, COPS4, NFKB1, AF213884.3, ENSG00000246560, PPA2, CYP2U1, CYP2U1-AS1, GTF2IP12, ENSG00000291203, LARP1B, JADE1, ENSG00000288785, MAML3, DCLK2, SAP30, SPCS3, SPCS3-AS1, ENSG00000289149, EXOC3, ENSG00000221990, MED10, ENSG00000287031, SRD5A1,
MARCHF6, MARCHF6-DT, NADK2, FBXO4, SMIM15, ENSG00000251279, ERBIN, PIK3R1, ENSG00000248884, FCHO2, ENSG00000272081, HMGCR, AC008897.2, ARSB, RFESD, RHOBTB3, AC104123.1, MACIR, REEP5, YTHDC2, DMXL1, ENSG00000249494, LMNB1, LMNB1-DT, FNIP1,
ENSG00000273217, ENSG00000279584, RAD50, ETF1, ENSG00000289155, FCHSD1, NR3C1, PRELID2, RBM27, RBM27-POU4F3, TCERG1, CSNK1A1, FAXDC2, CNOT8, SPDL1, FBXW11, ENSG00000288799, CPLX2, FGFR4, TMED9, SQSTM1, MIR4638, GMDS, GMDS-DT, RIPK1,
ENSG00000270504, PXDC1, ECI2, ECI2-DT, TMEM14B, TMEM14B-DT, ENSG00000272162, NOL7, ENSG00000261071, ENSG00000285639, AL353152.2, JARID2, JARID2-AS1, DTNBP1, E2F3, LINC02828, CARMIL1, ABT1, TRIM27, TRIM15, TRIM39, HCG18, LINC02569, ENSG00000289637, C2,
SLC39A7, RXRB, MIR219A1, RING1, ENSG00000288751, HCG25, B3GALT4, TAPBP, ZBTB22, ZBTB9, ENSG00000274259, SMIM29, SMIM29-AS1, ANKS1A, ZNF76, FANCE, FKBP5, MTCH1, KCNK5, KIF6, PPP2R5D, PPP2R5D-DT, SUPT3H, SLC17A5, HACE1,
ENSG00000271099, ENSG00000286084, BEND3, REV3L, TRAF3IP2-AS1, FYN, FYN-DT, TSPYL1, MAN1A1, AL078600.1, TPD52L1, AKAP7, CITED2, VTA1, NMBR, ADGRG6, HIVEP2, ULBP1, EZR, RNASET2, CEP43, Z94721.1, ENSG00000272980, Z94721.3, SNX8,
RNF216P1, WIPI2, TNRC18, AC092171.4, ACTB, ZNF316, TRA2A, SKAP2, NOD1, GGCT, EEPD1, ENSG00000188185, CDK13, MPLKIP, SUGCT, PURB, AC004854.2, FIGNL1, ENSG00000290114, ENSG00000289015, TBL2, CLIP2, ENSG00000287815, HIP1, TMEM120A,
PTPN12, SEMA3C, TMEM243, DBF4, SLC25A40, CYP51A1, CYP51A1-AS1, ARPC1A, ENSG00000284292, LOC105375421, ZKSCAN5, TAF6, CNPY4, PPP1R35, PPP1R35-AS1, NYAP1, AC092849.3, ACTL6B, POP7, SRRT, ALKBH4, LRWD1, MIR5090, ORC5, CAPZA2,
WASL, WASL-DT, STMP1, CASP2, ENSG00000231840, SMARCD3, XRCC2, CLN8, KBTBD11-OT1, LONRF1, ZNF395, EXTL3, GSR, ERLIN2, LOC102723701, GOLGA7, ENSG00000271938, ENSG00000289603, POMK, MRPL15, UBXN2B, TRAM1, LACTB2-AS1, STAU2, PDP1,
MIR378D2HG, MIR378D2, DPY19L4, YWHAZ, SYBU, ENSG00000248050, EFR3A, AC083843.2, AGO2, ENSG00000280303, GLI4, GSDMD, PLEC, SHARPIN, MAF1, MROH1, SLC52A2, FBXL6, ZNF251, ZNF34, ZNF517, ZNF250, NDUFB6, B4GALT1, B4GALT1-AS1,
DCAF10, CEMIP2, UBQLN1, UBQLN1-AS1, GADD45G, AUH, ROR2, ENSG00000158169, TDRD7, AL512590.3, TSTD2, NCBP1, TBC1D2, UGCG, PTBP3, C5, CNTRL, RPL35, SPTAN1, LOC101929270, ZER1, KYAT1, LRRC8A, SH3GLB2, ASB6,
C9orf78, USP20, PRRC2B, MRPS2, PIERCE1, DNLZ, ENTPD8, ENSG00000169093, CD99P1, MIR6089, LINC03112, CD99, WWC3, KLHL15, BCOR, TIMP1, EBP, ENSG00000286268, OTUD5, GPKOW, JPX, ENSG00000274430, ENSG00000276784, CENPI, ALG13,
IL13RA1, RAP2C, RAP2C-AS1, PABIR3, PABIR2, SMIM10L2A, UBL4A, G6PD, SDF4, B3GALT6, NADK, GABRD, SKI, LOC124903824, PEX10, PRXL2B, TP73, GPR153, VAMP3, CENPS, CENPS-CORT, AL139424.1, FBXO6, MTHFR, PLOD1,
MFN2, AL096840.2, ZBTB17, SDHB, RCC2, MRTO4, EMC1, MICOS10, RAP1GAP, MTFR1L, AL020996.1, WDTC1, ENSG00000224311, FAM76A, AL020997.5, TMEM200B, KHDRBS1, ZMYM4, BMP8A, ZMPSTE24, ENSG00000259943, ENSG00000287587, ATP6V0B, ENSG00000285649, DMAP1,
TMEM53, ARMH1, KIF2C, PRDX1, EFCAB14, ENSG00000290102, ENSG00000233203, OMA1, AL035411.3, GADD45A, MIGA1, RNA5SP21, TTLL7, PRKACB, ENSG00000271576, MCOLN3, LRRC8B, AL596214.1, DIPK1A, ENSG00000289544, AMPD2, RAP1A, INKA2, ANP32E, SETDB1,
RFX5, RFX5-AS1, CGN, SNAPIN, CRTC2, JTB, JTB-DT, PYGO2, ENSG00000271380, FLAD1, ZBTB7B, ARHGEF11, ENSG00000289141, ATF6, ATF6-DT, NOS1AP, ENSG00000272205, ZBTB37, GAS5, KIAA0040, SMG7, NIBAN1, TPR, ODR4, GLRX2,
TMCC2, ELK4, SERTAD4, ENSG00000203706, NENF, LOC105372906, RPS6KC1, KCTD3, ENSG00000289348, PARP1, SNAP47, JMJD4, LOC105373289, ABCB10, IRF2BP2, MTR, CEP170, SCCPDH, WDR37, PFKP, KLF6, ENSG00000288755, ASB13, IL15RA, CCDC3,
ACBD7, HACD1, BMI1, PDSS1, SELENOOLP, ENSG00000279212, AL359546.1, EPC1-AS1, ENSG00000233825, CREM, AL392046.1, MARCHF8, C10orf53, SLC16A9, CCDC6, JMJD1C, JMJD1C-AS1, TACR2, PPA1, DDIT4-AS1, ECD, FAM149B1, ANXA7, KAT6B, STAMBPL1,
KIF20B, AL157400.3, HECTD2, FRA10AC1, MMS19, UBTD1, COX15, CUTC, ENSG00000285932, ENSG00000166272, NT5C2, ABLIM1, RGS10, IKZF5, ACADSB, EEF1AKMT2, ENSG00000258539, UROS, ECHS1, IRF7, PIDD1, PNPLA2, POLR2L, TSPAN4, PHLDA2,
RRM1, TMEM41B, ENSG00000289518, KCNJ11, SPTY2D1, TMEM86A, LIN7C, BDNF-AS, QSER1, FJX1, LDLRAD3, SLC39A13, SLC39A13-AS1, PSMC3, VPS37C, DAGLA, FTH1, ENSG00000279491, B3GAT3, HNRNPUL2, STX5, STX5-DT, RCOR2, NAA40, MACROD1,
PPP1R14B, PPP1R14B-AS1, ESRRA, RASGRP2, SYVN1, LTBP3, ENSG00000290026, FOSL1, RIN1, SLC29A2, RCE1, SSH3, AP003419.3, PPP1CA, FAM86C1P, ENSG00000291186, MIR139, LIPT2-AS1, THAP12, GVQW3, MRE11, ANKRD49, AMOTL1, BIRC2, ENSG00000288833,
DYNC2H1, DDX10, USP28, RBM7, C11orf71, ENSG00000255663, BUD13, BUD13-DT, BCL9L, HYOU1, NRGN, CCDC15, CCDC15-DT, TMEM218, ENSG00000289631, B3GAT1, B3GAT1-DT, SCNN1A, GAPDH, ING4, AC125494.1, ZNF384, ENSG00000289303, RPS20P28, LOC105369728,
ENSG00000291107, ETV6, BORCS5, LOH12CR2, HTR7P1, AC023790.2, PYROXD1, CMAS, PRICKLE1, SCAF11, RPAP3, ENSG00000257433, CACNB3, SMAGP, NR4A1, KRT18, PCBP2, AC079313.2, ZNF385A, GTSF1, SMARCC2, AC073896.4, BAZ2A, TSPAN31, ATP23,
TBK1, AC135279.4, CPSF6, FRS2, KCNMB4, GLIPR1L1, AC121761.2, SLC9A7P1, BLTP3B, BLTP3B-DT, HSP90B1, TTC41P, MIR3652, ATP2A2, ENSG00000289311, GPN3, FAM216A, TMEM116, RFC5, PEBP1, TRIAP1, GATC, AC084018.2, CCDC62, VPS37B,
PUS1, ENSG00000255992, ZNF891, ZNF10, ENSG00000256825, ZDHHC20, MICU2, CPAP, USP12, ENSG00000230641, MTIF3, ENSG00000289827, USPL1, HSPH1, N4BP2L1, SLC25A15, TNFSF11, CDADC1, ENSG00000288743, ENSG00000176124, DLEU2, KCTD12, UGGT2, ZIC2, GGACT,
NAXD, NAXD-AS1, NDRG2, DAD1, ZFHX2, HECTD1, PSMA6, LRFN5, DORIP1, ENSG00000258633, DNAAF2, ARF6, ERO1A, STYX, KTN1, KTN1-AS1, ARID4A, PPM1A, HIF1A, ENSG00000258777, SPTB, ENSG00000288779, EXD2, MED6, MAP3K9,
MAP3K9-DT, ALDH6A1, LIN52, YLPM1, ENSG00000259687, AL096869.3, ITPK1, OTUB2, CLMN, LINC02292, CCDC85C, AL160313.1, ENSG00000258982, TNFAIP2, ENSG00000259717, BAG5, COA8, ENSG00000256500, ADSS1, SIVA1, CLBA1, CDCA4, LOC124903398, BRF1, PACS2,
TJP1, AC022613.2, EMC4, DISP2, ENSG00000289148, RAD51, RAD51-AS1, GCHFR, DNAJC17, ZFYVE19, SPINT1, SPINT1-AS1, ENSG00000251161, DLL4, TRPM7, LOC128092252, LYSMD2, TMOD2, LINC03065, RNF111, VPS13C, ENSG00000259251, SPG21, PDCD7, BBS4,
HIGD2B, UBE2Q2, SKIC8, AC090607.5, CHRNB4, TLNRD1, ZNF592, PDE8A, RCCD1, ENSG00000258384, CHD2, MEF2A, TARS3, MPG, LUC7L, AXIN1, CACNA1H, JPT2, NHERF2, PGP, AMDHD2, LOC101929566, KREMEN2, ZNF500, SEC14L5,
MRTFB, NDE1, KNOP1, IQCK, EEF2K, POLR3E, TMEM219, PPP4C, FBXL19, FBXL19-AS1, VPS35, ORC6, SIAH1, CNEP1R1, AC026461.3, CTCF, ACD, PARD6A, NUTF2, ENSG00000261884, NFAT5, MIR1538, PHLPP2, AC009097.4, DHODH,
DHX38, TXNL4B, ZFP1, ENSG00000291051, CMIP, NECAB2, MBTPS1, ENSG00000260018, HSDL1, DNAAF1, COTL1, CDK10, LINC02166, VPS9D1-AS1, TLCD2, MIR22HG, PELP1, PELP1-DT, DVL2, GABARAP, ENSG00000279641, SAT2, WRAP53, TP53, RNF227,
SNORD118, RPL26, ENSG00000263809, ENSG00000288750, SUPT6H, SDF2, TLCD1, COPRS, LRRC37B, ENSG00000264300, CCT6B, ZNF830, SRCIN1, EPOP, RPL19, PSMC3IP, AC067852.5, VAT1, ETV4, MPP3, TMUB2, ASB16-AS1, KANSL1, HOXB9, CALCOCO2,
AC091180.5, NXPH3, DLX4, H1-9P, TOB1, ENSG00000290039, PPM1E, PPM1D, MARCHF10, MARCHF10-DT, CYB561, PRKCA, PRKAR1A, CDC42EP4, MRPS7, GGA3, SRP68, FOXJ1, RNF157-AS1, PRPSAP1, MXRA7, SEPTIN9, SEPTIN9-DT, TNRC6C, CBX2,
CBX4, HGS, ARL16, PCYT2, PYCR1, HEXD, OGFOD3, THOC1, ENSG00000263884, LPIN2, TGIF1, LINC00667, ENSG00000264575, AP001496.2, TUBB6, TTC39C, OSBPL1A, ATP5F1A, TCF4, VPS4B, SERPINB8, LOC105372165, CNDP2, ZNF407, ZNF407-AS1,
MADCAM1, FGF22, CFD, CIRBP, C19orf25, MBD3, AC005256.1, ZNF77, PIAS4, ZBTB7A, SAFB2, SAFB, ARHGEF18, ENSG00000267852, SHFL, AC011511.3, S1PR5, KRI1, ECSIT, ZNF700, ENSG00000267179, PRDX2, THSD8, DNASE2, AC020934.2,
DAND5, PKN1, TPM4, MAP1S, PGPEP1, GMIP, ZNF507, ENSG00000277013, ENSG00000289539, AC010504.1, ZNF181, AC020910.5, GRAMD1A, ENSG00000269303, ENSG00000288942, ETV2, ZNF345, ENSG00000291239, AC005625.1, PSMD8, GGN, SPRED3, AC011455.1, PRX, ENSG00000213904,
SMG9, ZNF45, ERCC1, OPA3, GIPR, FBXO46, SLC1A5, ZC3H4, MIR3191, LOC124904731, BICRA, BICRA-AS2, DBP, DHDH, DKKL1, BCL2L12, IRF3, KLK13, ZNF321P, ZNF331, MBOAT7, TSEN34, CDC42EP5, KMT5C, ZNF784,
ZSCAN5A-AS1, ZNF671, EIPR1, ENSG00000289136, ID2-AS1, ENSG00000243491, KLF11, RAD51AP2, LAPTM4A, ATAD2B, UBXN2A, DTNB, CAD, WDR43, CLIP4, RNU6-951P, AC010883.3, ZFP36L2, LINC01126, PIGF, MSH2, MSH6, ACYP2, EML6, SANBR,
USP34, USP34-DT, EHBP1, MDH1, WDPCP, UGP2, ENSG00000289943, SERTAD2, RAB1A, ACTR2, ENSG00000273763, SPRED2, VAX2, ENSG00000277764, PRADC1, MOB1A, MOGS, AC005041.5, SEMA4F, HK2, MAT2A, PARTICL, C2orf68, RNF103, TMEM127,
CIAO1, MAP4K4, SLC9A2, TSLIG2, ENSG00000272994, SEPTIN10, SOWAHC, BCL2L11, ZC3H6, TMEM177, NIFK, CCNT2, ENSG00000224043, UBXN4, QTMAN, RBM43, ARL6IP6, PRPF40A, ACVR1, UPP2, HAT1, ITGAV, NEMP2, NEMP2-DT, GLS,
NABP1, ENSG00000288900, AOX1, ALS2, BMPR2, ENSG00000289490, RAPH1, CATIP-AS1, ENSG00000288819, CNPPD1, ENSG00000290093, AP1S3, AGFG1, MIR5703, EFHD1, PER2, AC016999.1, PPP1R7, PASK, ZCCHC3, SRXN1, NSFL1C, STK35, ADISSP, TRMT6,
MCM8, ENSG00000286235, SNX5, MGME1, ZNF133, XRN2, AL117332.1, FOXA2, ENTPD6, POFUT1, PLAGL2, NECAB3, AL121906.1, AHCY, TP53INP2, GGT7, DLGAP4, VSTM2L, TTI1, RPRD1B, TOP1, PLCG1, PLCG1-AS1, L3MBTL1, SDC4,
DBNDD2, SLC35H1, LOC124904917, SLC2A10, ENSG00000287886, PMEPA1, NKILA, SS18L1, SLCO4A1, AL357033.1, LINC00659, MIR124-3, ENSG00000273154, SAMD10, HSPA13, USP25, BTG3-AS1, PAXBP1, EPCIP-AS1, IFNAR1, ENSG00000289238, ENSG00000289939, DNAJC28, LCA5L, SH3BGR,
SSR4P1, C21orf58, PCNT, LINC00528, HIRA, MRPL40, ARVCF, TMEM191A, UBE2L3, RSPH14, RAB36, ZNF70, DERL3, CABIN1, LRRC75B, PATZ1, ENSG00000213888, DRG1, YWHAH, YWHAH-AS1, MYH9, MYH9-DT, TXN2, GCAT, DMC1,
MCHR1, TEF, DESI1, XRCC6, ATXN10, LOC124906209, AC026202.2, AC090945.1, THRB, ENSG00000228791, SLC4A7, STT3B, ENSG00000288926, CMTM6, ITGA9-AS1, CTDSPL, WDR48, SCN11A, LZTFL1, SCAP, PLXNB1, MIR191, TUSC2, PHF7, ENSG00000174840,
AC092418.2, SCAANT1, CLDND1, CLDND1-AS1, DCBLD2, AC091212.1, SENP7, CIP2A, DZIP3, ENSG00000288896, IGSF11, ARHGAP31-AS1, GSK3B, GSK3B-DT, RNU2-37P, RUVBL1-AS1, RUVBL1, ENSG00000249820, CDV3, TOPBP1, ENSG00000291042, DZIP1L, CEP70, FAIM, LINC00886,
LINC00881, SHOX2, RSRC1, PRKCI, FNDC3B, ZNF639, VWA5B2, DNAJB11, TBCCD1, ATP13A3, ENSG00000233058, TMEM44, ENSG00000229334, LOC124909475, PPP1R2, AC069213.1, UBXN7, UBXN7-AS1, NCBP2, NCBP2AS2, MAEA, FGFR3, NELFA, ASPNAT, NOP14,
GRK4, HTT, RGS12, FAM86EP, ENSG00000253917, PPP2R2C, SH3TC1, ENSG00000289865, RBPJ, FAM114A1, MIR574, UGDH, UGDH-AS1, NIPAL1, CNGA1, TEC, PAICS, PPAT, REST, GRSF1, SEC31A, CDS1, PKD2, ENSG00000289034, HERC3,
METAP1, PPP3CA, PPP3CA-DT, HADH, LEF1, AP1AR, ENSG00000260526, UGT8, ANKRD50, SMARCA5, OTUD4, ENSG00000287642, RAPGEF2, TMEM192, ING2, ING2-DT, IRF2, IRF2-DT, AC099343.4, CENPU, LRP2BP, ANKRD37, ENSG00000248925, PDCD6, PDCD6-AHRR,
SLC9A3-OT1, NSUN2, AMACR, ENSG00000289791, RAI14, AC025754.1, PRKAA1, ENSG00000288911, RPL37, TMEM267, AC114956.3, MOCS2, MOCS2-DT, MCIDAS, CCNO, DIMT1, ENSG00000269961, MRPS27, ENC1, TENT2, ADGRV1, ELL2, FBXL17, ENSG00000286503, FER,
CAMK4, TRIM36, JADE2, CAMLG, TXNDC15, BRD8, KIF20A, CTNNA1, CTNNA1-AS1, DNAJC18, CXXC5, CXXC5-AS1, NRG2, YIPF5, KCTD16, ENSG00000254333, ENSG00000253852, SYNPO, PANK3, MIR3912, STK10, ERGIC1, CLTB, MXD3, N4BP3,
MRNIP, MRNIP-DT, TBC1D9B, EXOC2, ENSG00000271727, GFOD1, SIRT5, RANBP9, MCUR1, MYLIP, GMPR, NUP153, TPMT, KDM1B, LNC-LBCS, LINC00240, ENSG00000287966, GABBR1, ENSG00000270604, ABCF1, ENSG00000290047, TUBB, DDR1, TCF19, CCHCR1,
VWA7, HSPA1A, HSPA1L, WHR1, DXO, AL645941.1, HMGA1, ENSG00000288879, BRPF3, ENSG00000246982, FOXP4-AS1, USP49, CUL7, PTK7, LRRC73, XPO5, POLH, MAD2L1BP, SLC35B2, EFHC1, PAQR8, KIAA1586, RAB23, SENP6, TENT5A,
TPBG, ENSG00000286875, MAP3K7, CRYBG1, SEC63, ENSG00000272476, SMPD2, PPIL6, ZUP1, KPNA5, MCM9, AL137009.1, AIG1, SERAC1, GTF2H5, TMEM181, WTAP, MPC1, ENSG00000261420, RPS6KA2, ENSG00000249141, MIR3939, AC093627.3, PDGFA, ZFAND2A,
ZFAND2A-DT, RNF216, RAC1, VWDE, IGF2BP3, ENSG00000288962, BBS9, HERPUD2, HERPUD2-AS1, YAE1-DT, YAE1, RALA, AC004837.4, C7orf25, URGCP, URGCP-MRPS24, PPIA, BUD23, DNAJC30, SRI, AC003991.1, PEX1, RBM48, SLC25A13, TECPR1,
ZSCAN21, TRAPPC14, GNB2, ACHE, CUX1, NAMPT, NAMPT-AS1, DLD, DOCK4, ZNF277, ARF5, LOC105375501, ENSG00000290319, SLC35B4, SLC37A3, BRAF, CUL1, AC005229.4, ZNF398, ZNF783, REPIN1, CHPF2, NUB1, PRKAG2, ENSG00000239911,
LINC01003, LOC389602, KBTBD11, INTS10, SLC25A37, SARAF, AC044849.1, THAP1, ENSG00000286837, RGS20, LYN, CHCHD7, PLAG1, MYBL1, SGK3, ZBTB10, RMDN1, RPL30, ENSG00000288752, LOC101927245, CTHRC1, SLC25A32, DCAF13, OXR1, ENSG00000253582,
EIF3E, EMC2, RNF139-DT, RNF139, LRATD2, ENSG00000253438, LOC124902026, NDRG1, ARC, LOC100310756, SACK1H, IQANK1, MIR4664, CPSF1, AC233992.3, RECQL4, LRRC14, ARHGAP39, SPATA6L, MPDZ, AL162386.2, ACO1, CHMP5, BAG1, HINT2,
FAM221B, ENSG00000285645, LINC01410, RNA5SP283, AL512625.3, ZFAND5, ENSG00000288865, GCNT1, VPS13A, VPS13A-AS1, CDK20, SPIN1, LOC124902204, IPPK, SUSD3, PTCH1, TEX10, GNG10, AKNA, TTLL11, LHX6, STRBP, DENND1A, ZBTB34, SH2D3C,
NAIF1, TRUB2, COQ4, TBC1D13, PTPA, LINC01503, AK8, SPACA9, VAV2, CAMSAP1, ENSG00000238058, LINC02846, QSOX2, SNHG7, PHPT1, ENSG00000288873, ABCA2, NRARP, ARRDC1, ENSG00000283411, GEMIN8, CLTRN, ENSG00000285602, CA5BP1, PHKA2,
ENSG00000286724, ACOT9, GK, ENSG00000238123, ZNF41, ENSG00000196741, PORCN, PORCN-DT, HDAC6, TFE3, SYP, USP27X-DT, USP27X, ENSG00000227486, SPIN2B, AL022157.1, IGBP1, BRWD3, LOC124905202, XKRX, BEX4, ENSG00000289923, LONRF3, STEEP1, STK26,
HTATSF1, BCAP31, ABCD1, HCFC1, TMEM187, EMD, RPL10, LAGE3, CMC4, BRCC3, MTCP1, UBE2J2, C1orf174, LINC01134, KCNAB2, ICMT, ICMT-DT, ESPN, PARK7, KIF1B, CASZ1, SZRD1, ENSG00000290096, ENSG00000158747, MICOS10-DT,
ENSG00000270136, LOC124903871, MIR6084, HSPG2, PAQR7, CEP85, IFI6, MATN1-AS1, PEF1, ENSG00000235790, AC114488.3, CCDC28B, ZSCAN20, DLGAP3, C1orf216, MEAF6, MANEAL, POU3F1, MIR3659HG, RRAGC, RRAGC-DT, MFSD2A, ZFP69, ENSG00000204060, FOXJ3,
MED8, SZT2, ST3GAL3, ENSG00000236200, RNU5F-1, POMGNT1, LURAP1, DMBX1, MOB3C, RNF11, SSBP3, HOOK1, USP1, LEPR, LEPROT, SERBP1, GNG12, SAMD13, LRRC8D, ENSG00000272931, FNBP1L, F3, ENSG00000288736, SLC44A3, SLC44A3-AS1,
ALG14, PTBP2, CDC14A, PRMT6, SARS1, GSTM4, RBM15, RBM15-AS1, TTF2, CD101-AS1, MLLT11, PSMD4, CELF3, S100A4, S100A16, CHTOP, ENSG00000271853, AL162258.2, SLC39A1, AL358472.4, ENSG00000289103, ADAM15, DPM3, RUSC1, RUSC1-AS1,
METTL25B, ISG20L2, DCAF8, DEDD, TMCO1, POGK, CD247, PRDX6, PRDX6-AS1, RASAL2, RASAL2-AS1, SOAT1, TOR1AIP1, AL353708.3, LHX4, DHX9, ENSG00000287808, LAMC1, SMG7-AS1, RNF2, IVNS1ABP, RO60, UCHL5, ELF3, ENSG00000228288,
AC098934.4, PPFIA4, ATP2B4, PLXNA2, RCOR3, SLC30A1, ENAH, COQ8A, RNF187, ENSG00000279306, TARBP1, GPR137B, ACTN2, SDCCAG8, ZBTB18, ENSG00000289055, PGBD2, FBH1, ANKRD16, PFKFB3, TAF3, ENSG00000289920, UPF2, CDNF, HSPA14,
MSANTD7, SUV39H2, ENSG00000272853, MEIG1, TRDMT1, ST8SIA6, NEBL, ENSG00000231920, MIR1915HG, AL158211.3, OTUD1, AL512603.2, GPR158, CCNY, ENSG00000271335, ZNF248, ENSG00000236514, ZNF487, ALOX5, ZNF488, ADO, AC067751.1, SAR1A, UNC5B-AS1, POFUT4,
ENSG00000279689, VCL, ADK, VDAC2, AC012560.1, SNCG, GLUD1, SHLD2, LIPA, PANK1, HHEX, MYOF, KAZALD1-DT, NFKB2, TRIM8, FHIP2A, SHTN1, AC023283.1, PDZD8, NANOS1, LINC03036, BCCIP, LINC02870, INPP5A, RIC8A,
AC136475.3, PGGHG, LOC124906938, RASSF7, LMNTD2, EPS8L2, ART5, ZNF143, ZNF143-AS1, EIF4G2, FAR1, ENSG00000254791, RRAS2, LDHA, DEPDC7, CD82, LARGE2, KBTBD4, NDUFS3, ZDHHC5, LPXN, ZFP91, FAM111A, FAM111A-DT, LOC100422399,
CYB561A3, TMEM138, GANAB, SNORA57, CSKMT, ENSG00000255432, C11orf98, TMEM179B, AP001160.3, TMEM223, MIR6514, TEX54, ZFTA, BAD, ARL2, ARL2-SNX15, SLC25A45, ENSG00000279243, AP000769.6, EHBP1L1, ENSG00000289339, PCNX3, RNASEH2C, KLC2, LOC124902694,
RAB1B, ENSG00000254762, LRFN4, CORO1B, KMT5B, ANAPC15, RELT, ENSG00000255136, TPBGL, GDPD5, WNT11, ALG8, KCTD21-AS1, DLG2, TMEM126B, PICALM, DCUN1D5, AASDHPPT, KBTBD3, SIK2, TIMM8B, SDHD, ENSG00000255292, PAFAH1B2, ENSG00000254678,
IL10RA, TMEM25, TTC36-AS1, RPS25, TRAPPC4, ENSG00000283704, LOC107984399, SCN3B, CHEK1, ENSG00000288907, ADIPOR2, ITFG2-AS1, ENSG00000285238, C1RL, C1RL-AS1, NECAP1, ENSG00000279865, FAM86FP, AC092745.5, DUSP16, APOLD1, GPRC5A, PPFIBP1, LRRK2, LINC01779,
PLEKHA8P1, ANO6, SPATS2, AC020612.4, KCNH3, CSRNP2, ACVR1B, ATG101, RARG, MAP3K12, ENSG00000273046, PTGES3, SRGAP1, LINC02454, LLPH, LLPH-DT, HELB, NUP107, LOC100507250, AC010201.3, METAP2, HCFC2, GLT8D2, C12orf75, TCP11L2,
ENSG00000258072, SSH1, PPP1CC, SH2B3, ALDH2, MAPKAPK5, MAPKAPK5-AS1, ENSG00000292259, ERP29, BICDL1, GCN1, CAMKK2, MLXIP, ABCB9, SBNO1, SBNO1-AS1, MIR8072, AC068790.6, RAN, ZMYM2, LATS2, SPATA13, LNX2, ENSG00000186184, POMP,
ENSG00000289569, SUCLA2, NUDT15, RB1, RB1-DT, TRIM13, SUGT1, SUGT1-DT, KLF12, COMMD6, MIR17HG, DOCK9, ING1, F10-AS2, ARHGEF40, SUPT16H, LOC107984643, TRAJ8, TRAJ7, AJUBA, ENSG00000280129, CHMP4A, ENSG00000254692, NFKBIA, KLHDC2,
ENSG00000214900, VCPKMT, NIN, PYGL, DDHD1, DDHD1-DT, GMFB, SAMD4A, MAPK1IP1L, DLGAP5, PSMA3-AS1, TIMM9, KIAA0586, SIX1, CHURC1-FNTB, CHURC1, PALS1, COX16, ENSG00000275630, PCNX1, MIR4505, MIDEAS-AS1, EVL, ANKRD9, ENSG00000289862,
ENSG00000289917, KLC1, AKT1, TEDC1, IGHV4-39, UBE3A, OTUD7A, GPR176, GPR176-DT, ANKRD63, IVD, KNL1, EXD1, CHP1, MAPKBP1, EIF3J, EIF3J-DT, TRIM69, SQOR, SPPL2A, ENSG00000231169, ONECUT1, PRTG, GCOM1, MYZAP,
MTFMT, SLC51B, SMAD3, UACA, PKM, CELF6, ENSG00000273025, CD276, STOML1, UBL7, UBL7-DT, ARID3B, CYP1A1, MIR4513, ULK3, MAN2C1, ENSG00000260274, FBXO22, CPEB1, CPEB1-AS1, SNHG21, AC105339.6, DET1, ENSG00000173867, MFGE8,
FURIN, PRC1, AC106028.2, AC106028.4, ENSG00000259424, TTC23, LRRC28, LINS1, ASB7, JMJD8, RPUSD1, CHTF18, UNKL, NME3, HAGH, FAHD1, NPW, MLST8, ZNF213, ZNF213-AS1, ZNF200, TIGD7, ZNF75A, ROGDI, NUBP1,
ENSG00000289073, CLEC16A, CRYM, TNRC6A, XPO6, TUFM, RABEP2, ENSG00000205534, ENSG00000238045, PAGR1, TBC1D10B, CTF1, VKORC1, N4BP1, ENSG00000289119, DOK4, CCDC102A, ADGRG1, KATNB1, KIFC3, TK2, CBFB, B3GNT9, TRADD, FBXL8,
DPEP2, NFATC3, AC020978.4, CHTF8, DERPC, CALB2, MARVELD3, GLG1, AC009148.1, MLYCD, MEAK7, FBXO31, ENSG00000224888, CDH15, ZNF778, ANKRD11, SPATA2L, TLCD3A, MYO1C, PITPNA, RILP, WDR81, OVCA2, AC090617.10, TRPV3,
ANKFY1, UBE2G1, PSMB6, PHF23, SLC2A4, NEURL4, ENSG00000224647, FXR2, NAA38, CNTROB, TRAPPC1, BORCS6, AURKB, SLC25A35, PLD6, GID4, ATPAF2, DRG2, PRPSAP2, AKAP10, WSB1, MIR4522, TRAF4, AC010761.2, SEZ6,
BLMH, MYO1D, MYO1D-DT, NLE1, SLFN12L, PEX12, AP2B1, RASL10B, MMP28, ACACA, PSMB3, PGAP3, GRB7, CASC3, WIPF2, KCNH4, BRCA1, UBTF, NMT1, DCAKD, HEXIM2, ENSG00000224505, KANSL1-AS1, ITGB3, ENSG00000259753,
NFE2L1, NFE2L1-DT, XYLT2, LUC7L3, TOB1-AS1, AC005920.1, AC005920.3, MTMR4, YPEL2, APPBP2, ENSG00000259349, ACE, SMARCD2, TCAM1P, CEP112, HELZ, ENSG00000266473, AC007448.5, BPTF, ARSG, SLC39A11, RECQL5, SAP30BP, ACOX1, TEN1,
TEN1-CDK3, SPHK1, RHBDF2, TK1, AFMID, ENSG00000267737, CCDC40, TBC1D16, AC120024.1, AC139149.1, P4HB, ARHGDIA, DUS1L, AC132872.2, CYBC1, AC132938.6, MYL12A, AP005329.3, PRELID3A, PTPN2, ESCO1, GATA6-AS1, RMC1, NPC1, RMP24,
ENSG00000278986, SETBP1, ARK2N, ZBTB7C, MBD1, MBD2, LOC105372126, MALT1, MALT1-AS1, LMAN1, KDSR, KDSR-DT, TMX3, CTDP1, ENSG00000267751, PTBP1, PRTN3, TMEM259, POLR2E, STK11, CBARP, RPS15, APC2, BTBD2, ZNF57,
TLE5, NFIC, FZR1, EEF2, HDGFL2, LRG1, ENSG00000267385, MYDGF, UHRF1, KDM4B, CLPP, AC011491.3, TNFSF14, INSR, ZNF414, ZNF558, MBD3L1, AC008734.2, ZNF562, PIN1, PIN1-DT, MRPL4, ICAM5, YIPF2, TIMM29,
CALR, RAD23A, MIR1199, ENSG00000266913, HACL2, FAM32A, PGLS, PGLS-DT, ENSG00000241464, HOMER3, ENSG00000269019, LINC00664, POP4, GPI, TMEM147, TMEM147-AS1, IGFLR1, ARHGAP33, APLP1, ZNF570, ZNF569, ZFP30, SUPT5H, MAP3K10, SPTBN4,
LTBP4, ATP1A3, ENSG00000285505, ETHE1, ZNF234, ENSG00000289428, ZNF235, CLASRP, NKPD1, BLOC1S3, FOXA3, PRKD2, GYS1, RUVBL2, LHB, SLC17A7, RPL13A, RPS11, GARIN5A, EMC10, JOSD2, ENSG00000269181, ZNF432, AC011468.5, ZNF480,
AC010320.3, ZNF888, ENSG00000269646, EPS8L1, TNNI3, AC020922.4, ISOC2, ZNF628, ENSG00000269859, ZNF264, ZNF417, ENSG00000269476, ZSCAN18, ZNF497, ENSG00000268230, ENSG00000269054, ZNF837, ADI1, LOC124907725, COLEC11, VSNL1, WDR35, WDR35-DT, FAM228B, ADCY3,
DNMT3A, KHK, ZNF513, NRBP1, GEMIN6, PKDCC, TTC7A, MCFD2, FOXN2, LOC105374593, PPP1R21, ENSG00000272663, ENSG00000289065, APLF, FBXO48, ARHGAP25, PCYOX1, FBXO41, TET3, TMSB10, ENSG00000287362, MRPS5, ZNF514, FAM178B, VWA3B,
RNF149, MIR5696, LINC01159, CKAP2L, CFAP221, HS6ST1, GPR39, MCM6, CXCR4, MARCHF7, AC009961.1, SCN7A, TLK1, ATF2, MIR933, AC096649.1, LINC01116, LINC01117, ITPRID2, WDR75, ENSG00000288866, SLC39A10, PGAP1, SPATS2L, IDH1,
PIKFYVE, NHEJ1, TUBA4B, CUL3, ENSG00000279964, LINC00471, GBX2, GBX2-AS1, GPC1, MTERF4, ENSG00000289253, NRSN2-AS1, TBC1D20, DNAAF9, CHGB, ESF1, NDUFAF5, ABHD12, GINS1, NOL4L, ZNF341, LOC124904890, CHMP4B, ZNF341-AS1, PIGU,
EPB41L1, TGIF2, CTNNBL1, MAFB, ZHX3, ENSG00000237555, CTSA, NEURL2, NCOA5, TP53RK, ENSG00000271784, B4GALT5, ZNF217, PFDN4, RBM38, RAB22A, ENSG00000291067, COL9A3, TCFL5, PPDPF, FNDC11, GMEB2, MHENCR, TPD52L2, ENSG00000290226,
MIR155, SCAF4, MIS18A-AS1, IFNGR2, RCAN1, ENSG00000288711, DYRK1A, AP001437.1, AP001437.2, SLC37A1, CSTB, ADARB1, SLC19A1, IL17RA, GNB1L, RTL10, ENSG00000289960, SNAP29, PI4KA, GUSBP11, ENSG00000290440, MIF, HSCB, CHEK2, RNU6-564P,
AC004832.4, AC004832.5, PISD, SYN3, IFT27, SH3BP1, ENSG00000285304, CBX6, APOBEC3H, LOC124905119, ST13, XPNPEP3, CENPM, POLDIP3, Z93241.1, RNU12, ZBED4, ALG12, CRELD2, PIM3, DENND6B, ITPR1, RAD18, CRELD1, TAMM41,
TBC1D5, LOC105376975, CNOT10, ENSG00000290076, SCN5A, ZNF445, ZNF852, TMEM158, CCDC12, MAP4, CCDC51, TMA7, LAMB2, DAG1, APEH, SLC38A3, GNAI2, CISH, TWF2-DT, TWF2, BAP1, SFMBT1, ENSG00000280417, APPL1, HESX1,
THOC7, MAGI1, PLCXD2, ILDR1, ZNF148, ENSG00000289324, ABTB1, EEFSEC, ATP2C1, EPHB1, SLC25A36, ATR, SLC33A1, ENSG00000284952, LOC105374174, GMPS, SSR3, LEKR1, ENSG00000289409, NMD3, RPL22L1, EIF5A2, AC061708.1, USP13, MCF2L2,
ST6GAL1, DRC9, LMLN, CTBP1, CTBP1-DT, SLBP, MXD4, ENSG00000249673, HTT-AS, KIAA0232, TADA2B, CFAP184, TRMT44, RNA5SP155, FBXL5, DHX15, STIM2, STIM2-AS1, KLF3, ENSG00000231160, KLHL5, RASL11B, MOB1B, MOB1B-AS1, CXCL3,
AREG, CCNG2, CNOT6L, BMP2K, BMP2K-DT, AC131944.1, PYURF, PIGY, PIGY-DT, RAP1GDS1, ENSG00000214559, ENSG00000289532, DNAJB14, H2AZ1, ENSG00000245322, CISD2, TET2, LEF1-AS1, CAMK2D, SEC24D, USP38, USP38-DT, ZNF827, SLC10A7, LRBA,
TRIM2, ENSG00000288637, PDGFC, ENSG00000250622, TMEM144, DCTD, UFSP2, CFAP96, FRG1, FRG1-DT, TENT4A, DAP, DAP-DT, MYO10, GOLPH3, ENSG00000272086, ITGA2, GPBP1, ENSG00000289152, KGD4, TNPO1, MTX3, MSH3, DHFR, CAST,
AC009126.1, NREP, SEMA6A, SEMA6A-AS2, TNFAIP8, CSNK1G3, ENSG00000288766, PPP2CA, MIR3661, ENSG00000270177, ENSG00000272772, XTBD1, PCBD2, ENSG00000279799, CDC25C, KDM3B, ENSG00000289478, PPARGC1B, RPS14, ANXA6, AC008641.1, PWWP2A, UBTD2, RNF44, CLK4,
ZNF354A, CANX, TRIM41, LINC01011, NQO2, NQO2-AS1, BPHL, PSMG4, BLOC1S5, BLOC1S5-TXNDC5, TFAP2A-AS2, LOC100130357, ENSG00000271888, AL512380.2, H2AC4, H4C8, ENSG00000289447, AL358933.1, ZSCAN16-AS1, NCR3, VARS1, FKBPL, ITPR3, PIM1, BYSL,
MED20, ENSG00000288721, BICRAL, KLHDC3, MEA1, CUL9, SCIRT, FBXO9, LOC128031835, ELOVL5, KHDC1, KLHL32, PKIB, HDDC2, MYB, LOC124900217, REPS1, ARID1B, MIR4466, AL355297.2, TMEM242, ENSG00000271040, SNX9, SYNJ2, FAM120B,
GPR146, INTS1, TMEM184A, PSMG3, CHST12, SDK1, ZDHHC4, GLCCI1, ARL4A, SNX10, LSM5, VPS41, MRPS24, POLR2J4, ENSG00000273432, ENSG00000290872, COBL, MRPS17, SUMF2, ENSG00000239985, CCT6A3P, RABGEF1P1, ENSG00000291153, PMS2P4, CDK14,
AC002456.1, TFPI2, ENSG00000234695, ENSG00000231170, ENSG00000184414, ENSG00000289886, AP1S1, ING3, ZNF800, TNPO3, TPI1P2, BPGM, TRIM24, EPHA1, CNTNAP2, EZH2, LOC728743, RHEB, GALNT11, Metazoa_SRP, NOM1, ARHGEF10, KBTBD11-AS1, NEIL2, CTSB,
XPO7, NSD3, AC087623.2, FNTA, RAB2A, ENSG00000251396, MCMDC2, RDH10, RPL7, AC009812.1, E2F5, AC011773.1, ENSG00000260493, CA2, ENSG00000253549, NDUFAF6, PLEKHF2, MTERF3, PTDSS1, STK3, AP001330.1, RRM2B, ENSG00000246263, RAD21, RAD21-AS1,
MIR3610, MED30, ZHX1, NTAQ1, ZNF572, ZFAT, TRAPPC9, AC105219.2, ENSG00000254973, C8orf82, RPL8, MIR6850, KANK1, SMARCA2, AK3, AL353151.2, UHRF2, GLDC, MAHAC, DMAC1, CCDC171, RPS6, NOL6, TRMT10B, CEP78

Transcription factor: EGR1 (early growth response 1)
